Organism: Rattus norvegicus
Source: Gene Ontology annotations
Aspect: biological process
Evidence codes: IBA biological aspect of ancestor

Genes annotated directly (2):
- Cmpk1 (cytidine/uridine monophosphate kinase 1): involved in, IBA
- Ak9 (adenylate kinase 9): involved in, IBA

GO term: CDP biosynthetic process
The chemical reactions and pathways resulting in the formation of CDP, cytidine (5'-)diphosphate.
Identifier: GO:0046705
Synonyms: CDP anabolism; CDP biosynthesis; CDP formation; CDP synthesis
Parent terms: is a pyrimidine ribonucleoside diphosphate biosynthetic process; is a pyrimidine ribonucleotide biosynthetic process; is a CDP metabolic process
